Organism: Homo sapiens
Source: Harmonizome dataset GO Biological Process Annotations 2023
Set type: biological process
Association: gene-biological process associations from curated gene annotations
Measurement: association by literature curation

Genes (7):
- ATP7B (ATPase copper transporting beta)
- SLC31A2 (solute carrier family 31 member 2)
- STEAP4 (STEAP4 metalloreductase)
- STEAP2 (STEAP2 metalloreductase)
- SLC31A1 (solute carrier family 31 member 1)
- ATP7A (ATPase copper transporting alpha)
- STEAP3 (STEAP3 metalloreductase)

Gene list: copper ion import
The directed movement of copper ions into a cell or organelle. (Gene Ontology, GO_0015677)
Link: http://amigo.geneontology.org/amigo/term/GO_0015677
